Organism: Homo sapiens
Source: Harmonizome dataset COMPARTMENTS Text-mining Protein Localization Evidence Scores
Set type: cellular component
Association: protein-cellular component associations from automated text-mining of biomedical literature
Measurement: association by text-mining

Genes (30):
- ZFP28 (ZFP28 zinc finger protein)
- ISL2 (ISL LIM homeobox 2)
- KIFBP (kinesin family binding protein)
- TBP (TATA-box binding protein)
- DHRS2 (dehydrogenase/reductase 2)
- MGAT4C (MGAT4 family member C)
- ABHD14A (abhydrolase domain containing 14A)
- NRL (neural retina leucine zipper)
- FDXR (ferredoxin reductase)
- CA8 (carbonic anhydrase 8 (inactive))
- RFX1 (regulatory factor X1)
- FXYD1 (FXYD domain containing ion transport regulator 1)
- SRI (sorcin)
- RFC3 (replication factor C subunit 3)
- RFC5 (replication factor C subunit 5)
- RFC4 (replication factor C subunit 4)
- RFC1 (replication factor C subunit 1)
- ST8SIA2 (ST8 alpha-N-acetyl-neuraminide alpha-2,8-sialyltransferase 2)
- GP6 (glycoprotein VI platelet)
- RFC2 (replication factor C subunit 2)
- ARSA (arylsulfatase A)
- FDX1 (ferredoxin 1)
- TRIM21 (tripartite motif containing 21)
- PI3 (peptidase inhibitor 3)
- CRYZ (crystallin zeta)
- LGALS1 (galectin 1)
- DLL1 (delta like canonical Notch ligand 1)
- ACO2 (aconitase 2)
- CD38 (CD38 molecule)
- MYD88 (MYD88 innate immune signal transduction adaptor)

Gene list: gas vesicle
A hollow structure made of protein, which usually has the form of a cylindrical tube closed by conical end caps. By regulating their relative gas vesicle content aquatic microbes are able to perform vertical migrations. (Gene Ontology, GO_0031411)
